Gene set: PMC2754479__F4
Species: Homo sapiens
Database: Harmonizome dataset PFOCR Pathway Figure Associations 2023
Description: Genomic position of the FGFRL1, FGF8/17/18 and FGFR orthologues in several metazoan species (Pathway Figure Optical Character Recognition, )
Study: PMC2754479
Link: https://pfocr.wikipathways.org/figures/PMC2754479__F4.html
Set type: pathway

Genes (8):
- FGF17 (fibroblast growth factor 17)
- FGF18 (fibroblast growth factor 18)
- FGF8 (fibroblast growth factor 8)
- FGFR1 (fibroblast growth factor receptor 1)
- FGFR2 (fibroblast growth factor receptor 2)
- FGFR3 (fibroblast growth factor receptor 3)
- FGFR4 (fibroblast growth factor receptor 4)
- FGFRL1 (fibroblast growth factor receptor like 1)
